# Prominent sternum

Organism: Homo sapiens
Source: Human Phenotype Ontology gene annotations

Genes with this phenotype in their diseases (15):
- AIFM1 (apoptosis inducing factor mitochondria associated 1): spondyloepimetaphyseal dysplasia, Bieganski type (OMIM:300232)
- ARSB (arylsulfatase B): mucopolysaccharidosis type 6 (OMIM:253200)
- BMP2 (bone morphogenetic protein 2): short stature, facial dysmorphism, and skeletal anomalies with or without cardiac anomalies 1 (OMIM:617877)
- DLK1 (delta like non-canonical Notch ligand 1): Kagami-Ogata syndrome due to maternal 14q32.2 microdeletion (ORPHA:254528, occasional); Kagami-Ogata syndrome due to paternal uniparental disomy of chromosome 14 (ORPHA:96334, occasional)
- DYM (dymeclin): Dyggve-Melchior-Clausen disease (OMIM:223800); Smith-McCort dysplasia 1 (OMIM:607326, 1/1)
- GALNS (galactosamine (N-acetyl)-6-sulfatase): mucopolysaccharidosis type 4A (OMIM:253000)
- GATA6 (GATA binding protein 6): Congenital diaphragmatic hernia (ORPHA:2140, frequent)
- GLB1 (galactosidase beta 1): mucopolysaccharidosis type 4B (OMIM:253010)
- LONP1 (lon peptidase 1, mitochondrial): Congenital diaphragmatic hernia (ORPHA:2140, frequent)
- MEG3 (maternally expressed 3): Kagami-Ogata syndrome due to maternal 14q32.2 microdeletion (ORPHA:254528, occasional); Kagami-Ogata syndrome due to paternal uniparental disomy of chromosome 14 (ORPHA:96334, occasional)
- PRKG2 (protein kinase cGMP-dependent 2): acromesomelic dysplasia 4 (OMIM:619636, 1/2)
- RMRP (RNA component of mitochondrial RNA processing endoribonuclease): cartilage-hair hypoplasia (OMIM:250250, 28/84)
- RTL1 (retrotransposon Gag like 1): Kagami-Ogata syndrome due to maternal 14q32.2 microdeletion (ORPHA:254528, occasional); Kagami-Ogata syndrome due to paternal uniparental disomy of chromosome 14 (ORPHA:96334, occasional)
- WNT7A (Wnt family member 7A): phocomelia, Schinzel type (OMIM:276820, 2/3)
- ZFPM2 (zinc finger protein, FOG family member 2): Congenital diaphragmatic hernia (ORPHA:2140, frequent)

Identifier: HP:0000884
Synonyms: Sternal protrusion
Parent terms: is a Abnormal sternum morphology
